Organism: Homo sapiens
Source: Enrichr library MAGMA Drugs and Diseases
Set type: genes mapped to variants associated with a trait
Resource: https://github.com/nybell/drugsets/tree/main/DATA/GENESETS

Genes (30):
DRD2 CYP3A4 HTR2A THPO CHRM4 ADRB2 CHRM2 SLC6A4 CHRM1 ADRA1A HTR1A CYP2D6 CYP1A2 HTR2C SMPD1 ADRB1 CHRM3 CHRM5 SLC29A4 ADRA1B ADRA2A HRH1 BDNF ADRA2C SLC6A2
ADRA1D ADRA2B MC1R ABCB1 ARSA

Set: Desipramine
